# dTDP biosynthetic process (GO:0006233)

Organism: Drosophila melanogaster
Source: FlyEnrichr library GO Biological Process GeneRIF Predicted zscore
Set type: genes predicted for the term from their co-expression with genes already linked to it

Genes (66):
ab, AGO1, aPKC, brat, Cap-H2, chn, Cip4, Cirl, comm, dally, dlg1, drl, ec, ed, Eip75B, elav, emc, Eph, Ephrin, esn, ewg, Fak, Fas3, fj, fz,
fz2, Galphao, gogo, grn, hbs, heph, Inx2, jing, kn, Lar, N, nkd, nmo, noc, Nrg, Nrx-IV, ogre, Pcf11, PlexB, Psi, pum, RabX4, Rbfox1, RhoGAPp190, rst,
S, S6kII, Sema1a, Sema2b, sinu, stan, Sxl, tara, Ten-a, ths, Toll-7, Tollo, trn, wnd, Wnt5, Zyx
